Organism: Homo sapiens
Source: miEAA, miRWalk GO mature

microRNAs (5):
- hsa-miR-155-5p
- hsa-miR-186-5p
- hsa-miR-22-3p
- hsa-miR-26b-5p
- hsa-miR-335-5p

microRNA set: GO0051636 gram negative bacterial cell surface binding
